primary biliary cholangitis
Saccharomyces cerevisiae S288C, Alliance of Genome Resources disease annotations

A liver cirrhosis characterized by chronic and slow progressive destruction of intrahepatic bile ducts.

Identifier: DOID:12236
Synonyms: biliary cirrhosis; biliary liver cirrhosis; cholestatic cirrhosis; chronic nonsuppurative destructive cholangitis; obstructive liver cirrhosis; PBC
Parent terms: is a autoimmune disease of gastrointestinal tract; is a intrahepatic cholestasis; is a liver cirrhosis; is a primary immunodeficiency disease
Evidence codes: IEA electronic annotation; ISS sequence or structural similarity

Associated genes (16):
- ERG24 (delta(14)-sterol reductase): implicated via orthology, IEA based on LBR (Hsa)
- YCF1 (ATP-binding cassette glutathione S-conjugate transporter YCF1): marker via orthology, IEA based on Abcc2 (Rno)
- SOD2 (superoxide dismutase SOD2): marker via orthology, IEA based on SOD2 (Hsa)
- FOL2 (GTP cyclohydrolase I): marker via orthology, IEA based on Gch1 (Rno)
- HMX1 (Hmx1p): marker via orthology, IEA based on Hmox1 (Rno)
- UTP4 (small subunit rRNA maturation protein UTP4): implicated via orthology, IEA based on UTP4 (Hsa)
- BPT1 (ATP-binding cassette bilirubin transporter BPT1): marker via orthology, IEA based on Abcc2 (Rno)
- STE6 (ATP-binding cassette a-factor transporter STE6): implicated via orthology, IEA based on ABCB4 (Hsa)
- AQY1 (Aqy1p): marker via orthology, IEA based on Aqp4 (Rno)
- BCK1 (mitogen-activated protein kinase kinase kinase BCK1): implicated via orthology, IEA based on Map3k14 (Mmu)
- PHO8 (alkaline phosphatase PHO8): implicated, ISS based on ALPP (Hsa) PMID:25860149
- PEP4 (proteinase A): marker via orthology, IEA based on Ren (Rno)
- NSP1 (FG-nucleoporin NSP1): implicated via orthology, IEA based on NUP62 (Hsa)
- YPK3 (putative protein kinase YPK3): marker via orthology, IEA based on Rps6kb1 (Rno)
- PDC2 (Pdc2p): implicated via orthology, IEA based on CENPB (Hsa)
- RHO1 (Rho family GTPase RHO1): marker via orthology, IEA based on Rhoa (Rno)
